GO0046620 regulation of organ growth
Mus musculus, miEAA, miRWalk GO mature

microRNAs (9):
- mmu-miR-10a-5p
- mmu-miR-21a-5p
- mmu-miR-31-5p
- mmu-miR-29b-3p
- mmu-miR-24-3p
- mmu-miR-106b-5p
- mmu-miR-221-3p
- mmu-miR-17-5p
- mmu-miR-541-5p
